Organism: Homo sapiens
Source: GenCC gene-disease validity submissions

Genes (1):
- ZIC1 (Zic family zinc finger 1): limited (autosomal dominant, Ambry Genetics)

Disease: Dandy-Walker syndrome
Identifier: MONDO:0009072
